Gene list: CDX2 22108803 ChIP-Seq LS180 Human
Species: Homo sapiens
Database: Enrichr library ChEA 2022
Study: PMID:22108803
Set type: target genes near binding peaks of a transcription factor in ChIP experiments
Resource: https://maayanlab.cloud/chea3/

Genes (1619):
AADAC, AAK1, AATF, ABAT, ABCA10, ABCA6, ABCB4, ABCC10, ABCC8, ABCC9, ABCD2, ABCD3, ABCD4, ABCG1, ABHD12, ABI2, ABLIM1, ABLIM2, ABTB1, ACACA, ACAD10, ACADL, ACADS, ACAP2, ACAT1,
ACBD6, ACCSL, ACOT1, ACOT9, ACOXL, ACSL5, ACSS1, ACTBL2, ACTL6A, ACTR10, ACTR2, ADAM17, ADAM19, ADAM28, ADAM32, ADAM7, ADAMTS1, ADAMTS20, ADAMTS7, ADD3, ADIPOQ, ADORA2B, AFF1, AFG3L2, AGFG1,
AGR2, AGT, AGTPBP1, AHCTF1, AIFM2, AKAP1, AKAP7, AKR1B10, AKR1C2, AKR1D1, AKR7A2, ALDH18A1, ALG14, ALG9, ALOX5AP, ALOXE3, ALPK1, ALPL, ALS2, ANGPT2, ANGPTL2, ANKDD1A, ANKRD22, ANKRD30A, ANKRD7,
ANO10, ANP32E, ANXA11, ANXA2, AOAH, AP1G1, AP1S3, AP3B2, APBB2, APCDD1L, APIP, APOBEC3F, APOBEC3G, APOD, APOLD1, AQP11, AQP9, AREG, ARHGAP12, ARHGAP15, ARHGAP17, ARHGAP21, ARHGAP22, ARHGAP26, ARHGEF3,
ARHGEF35, ARID5B, ARL1, ARL14, ARL4A, ARL6, ARL6IP1, ARRDC2, ARSB, ART3, ART4, ASAH2, ASAP1, ASAP3, ASB15, ASB4, ASB8, ASPN, ASRGL1, ASXL2, ASZ1, ATE1, ATF1, ATF3, ATP10B,
ATP11B, ATP13A3, ATP1B1, ATP2A2, ATP2B4, ATP6V1D, ATP8B4, ATXN3, AUTS2, AVIL, AVPR1A, AZGP1, AZIN1, B3GALNT1, B3GNT7, B4GALT1, B9D1, BAG1, BAIAP2L1, BAMBI, BANK1, BAZ1B, BAZ2A, BCL2A1, BCL2L1,
BEGAIN, BEND6, BEST1, BHLHA15, BHLHE41, BIRC2, BIRC3, BLM, BLMH, BMP2K, BNC1, BPY2C, BRD4, BRF2, BRPF3, BTBD16, BTN3A2, BTNL8, C1GALT1, C1QTNF3, C5, CA14, CA2, CABLES1, CABP5,
CACNA1D, CACNB2, CACNG1, CACNG7, CADPS, CALM1, CALM2, CALML3, CAMK2D, CAMSAP1, CAMTA1, CAP1, CAPN5, CAPN7, CAPN9, CAPZB, CARD8, CARHSP1, CASP3, CAST, CAV1, CBL, CBR1, CBR4, CBS,
CBX4, CC2D2A, CCBE1, CCDC107, CCDC110, CCDC141, CCDC150, CCDC34, CCDC54, CCDC62, CCDC7, CCDC8, CCDC81, CCDC85C, CCL26, CCND1, CCNE2, CCNI, CCNK, CCNYL1, CCRL2, CD177, CD1A, CD2AP, CD300LF,
CD302, CD38, CD44, CD46, CD9, CDC25B, CDC27, CDC42BPA, CDC42BPG, CDC42SE2, CDC7, CDH11, CDH20, CDH3, CDH5, CDIPT, CDK19, CDK6, CDK8, CDKAL1, CDKL1, CDKL3, CDKN3, CDX1, CEACAM8,
CEP120, CEP170, CEP72, CEP76, CETN3, CFL2, CFTR, CGNL1, CGRRF1, CHCHD5, CHI3L2, CHMP1B, CHN2, CHRNB4, CHRNG, CHST2, CHST3, CLCN5, CLCNKB, CLDN23, CLEC11A, CLGN, CLIC5, CLP1, CLPB,
CMPK2, CMTM8, CNGA2, CNOT4, CNPY1, CNTNAP1, COBL, COG1, COG3, COL16A1, COL1A2, COL23A1, COL4A3, COMMD1, COMMD3, COPG2, COPS4, COQ7, CORO2B, COX10, COX6C, CPA6, CPM, CPNE9, CPO,
CPSF4L, CRCP, CREB1, CREB3L1, CRH, CRIPTO, CRY2, CSNK1E, CSRNP3, CSTF3, CTBP2, CTNND1, CTTNBP2, CTXN3, CUBN, CXCL6, CXXC1, CYB561, CYBB, CYGB, CYP27A1, CYP2A6, CYP2U1, CYP3A43, CYP46A1,
CYP4Z1, CYTH4, D2HGDH, DACH1, DACT1, DACT2, DAPL1, DAPP1, DCAF10, DCAF11, DCBLD1, DCP1A, DCTD, DCTN4, DDB2, DDI2, DDX18, DDX27, DDX47, DDX50, DEK, DEPDC1B, DEPDC7, DGKD, DHX32,
DHX36, DHX40, DHX9, DISP1, DKK1, DKK2, DKK3, DLEU7, DLL4, DLST, DLX1, DLX2, DLX3, DMBX1, DNAH11, DNAH6, DNAH7, DNAJB14, DNAJB4, DNAJC13, DNAJC3, DNAJC5B, DNAJC8, DNASE1L3, DNM1L,
DPF3, DRC2, DSC1, DSCAML1, DSG3, DSP, DSPP, DSTYK, DUSP1, DUSP10, DUSP2, DUSP26, DUSP4, DYNC1H1, DYNLT3, DYRK4, EBF1, EBI3, EBNA1BP2, ECHDC3, ECT2, ECT2L, EDEM3, EED, EEF1A2,
EFHC1, EGFR, EHBP1, EHD3, EHF, EIF2B3, EIF2S2, EIF3A, EIF3D, EIF4E, EIF5A2, ELF5, ELL2, ELMO1, ELN, ELOVL6, EML6, ENAM, ENC1, ENOX1, ENPP4, ENTPD6, EPB41L2, EPB41L4B, EPC1,
EPGN, EPHA6, EPHA8, EPHB4, EPHX2, EPS8, EPSTI1, ERAP1, ERAP2, ERI3, ERLIN2, ERRFI1, ESR2, ESRRB, ETS1, EXOSC6, EXT1, EYA1, EZH1, EZR, F13B, F2RL1, F2RL2, FAAH, FABP5,
FABP6, FAM107A, FAM110B, FAM124B, FAM133B, FAM135A, FAM13C, FAM149A, FAM163A, FAM168B, FAM171A1, FAM181B, FAM185A, FAM186B, FAM3D, FAM47E, FAM53B, FAM76B, FAM78B, FAM8A1, FANK1, FAT2, FBN1, FBN2, FBXO17,
FBXO28, FBXO3, FBXO32, FBXO45, FCGBP, FCRL5, FEM1B, FEM1C, FEN1, FERMT2, FGD5, FGF5, FGFBP3, FGGY, FGL1, FGL2, FHDC1, FHL5, FICD, FIGNL2, FKBP15, FKBP1A, FLNB, FLRT1, FMNL3,
FMO2, FNDC3B, FOXA3, FOXB2, FOXD4L3, FOXI2, FOXN3, FOXO3, FOXQ1, FOXRED2, FREM1, FRRS1, FRS2, FRY, FSHR, FUCA1, FZD10, FZD9, GABRG1, GALNT14, GALNT7, GART, GATA6, GATAD1, GCC2,
GCDH, GCH1, GCNT2, GDAP2, GDPD2, GEM, GFOD1, GHITM, GHSR, GIGYF2, GIMAP8, GIPC2, GJA1, GJD2, GK2, GKAP1, GLCE, GLIS1, GLIS3, GMDS, GMNN, GNAI1, GNAI3, GNAQ, GNB3,
GNE, GNGT2, GNPDA1, GOLGA6C, GOLPH3, GOPC, GORASP1, GPA33, GPCPD1, GPR12, GPR161, GPR162, GPR17, GPR176, GPR18, GPR19, GPR32, GPX3, GRAMD1C, GRAP, GRAPL, GRB7, GRHL2, GRIN2A, GRIP1,
GRM3, GRWD1, GSDMB, GSG1, GSTA2, GSTM3, GTF2H1, GTF2H2C, GTF2H5, GTF2I, GUCA2B, GUCY2C, GULP1, GXYLT2, HAAO, HABP4, HADHA, HAND2, HAS2, HAT1, HAX1, HEATR5A, HEBP1, HECW2, HEG1,
HELQ, HERC6, HESX1, HEXB, HIBCH, HIGD1A, HINT1, HINT3, HIPK2, HIVEP2, HJURP, HLA-C, HMCN1, HMGA2, HNF1A, HNF4G, HOXA1, HOXA2, HOXA3, HOXA4, HPS1, HPSE, HRK, HS3ST1, HSBP1,
HSD11B2, HSD17B13, HSD17B4, HSDL2, HSP90AA1, HSPB8, HTR3E, HTR6, HYDIN, ICA1, ICOS, IDO2, IFIH1, IFNA1, IFNA8, IGDCC3, IGF1, IGFL3, IGSF3, IHH, IL12A, IL12RB2, IL17F, IL1R2, IL20RA,
IL22, IL22RA2, IL33, IL9, ILDR2, ING2, INPP5D, INS, IPO5, IQCF5, IRAK2, IRAK3, IREB2, IRF1, IRF8, IRS2, ISG20, ITGA2, ITGA3, ITGA4, ITGA6, ITGB4, ITGB8, ITM2A, ITPRIPL2,
JAG1, JMJD1C, JMJD4, JUN, KANK2, KAT2B, KCNAB1, KCNC3, KCNG1, KCNH8, KCNJ16, KCNJ2, KCNJ5, KCNJ6, KCNK10, KCNK13, KCNK15, KCNMB3, KCNS1, KCNS2, KCTD14, KCTD18, KCTD3, KCTD6, KCTD7,
KDM1B, KDM2A, KDM3A, KDM4C, KDM6A, KEL, KERA, KIAA0232, KIAA1586, KIAA1614, KIDINS220, KIF13A, KIF16B, KIF18A, KIF3C, KIF5C, KIT, KITLG, KL, KLF15, KLF4, KLF6, KLHDC2, KLHL27, KLHL38,
KLHL8, KLK15, KLRC3, KLRD1, KRAS, KRT10, KRT12, KRT2, KRT83, KRTAP7-1, KRTAP8-1, L1TD1, LACTB, LAMA2, LAMB4, LAMC2, LAMP2, LAPTM4B, LAPTM5, LCAT, LCE2B, LCOR, LDLRAD2, LELP1, LGALS14,
LGALS3BP, LGALS9C, LGSN, LHFPL2, LILRB5, LIMD2, LIMS1, LIN28A, LIPF, LIX1, LOC391322, LPAR1, LPAR3, LRCH1, LRIG2, LRP4, LRP6, LRRC10B, LRRC17, LRRC19, LRRC2, LRRC40, LRRC49, LRRC4B, LRRC4C,
LRRC8C, LRRN2, LRRN4, LSM3, LTBP1, LTBP2, LUC7L2, LUZP2, LY6H, LYRM7, LYZ, LYZL4, MACC1, MAEL, MAGED1, MAGEF1, MAL2, MAN1A2, MANSC1, MAP1LC3B2, MAP3K14, MAP4K3, MAP6, MAPK1IP1L, MAPK4,
MAPKAP1, MAPKBP1, MARCKS, MASP1, MBL2, MBTPS1, MC4R, MC5R, MCOLN3, MDGA2, MED12L, MED13, MED9, MEF2C, MEPE, METAP1, METTL13, METTL2A, METTL4, METTL6, MFAP3, MGST3, MICAL2, MINPP1, MLF1,
MLLT10, MLLT3, MLPH, MLXIPL, MLYCD, MMP16, MMP23B, MND1, MNDA, MOB2, MOCS2, MOV10, MPRIP, MPST, MRC2, MRGPRX2, MRPL1, MRPL16, MRPL38, MRPL42, MRPS16, MRPS18C, MRPS28, MRPS35, MS4A12,
MSC, MSTN, MSTO1, MTA2, MTF2, MTHFD1, MTIF3, MTMR2, MUC6, MUSK, MX2, MXI1, MYH13, MYH8, MYLK, MYO10, MYO5B, MYO7A, MYOF, MYOM3, MYOT, MYSM1, N4BP1, NAE1, NAV1,
NBPF1, NCAM1, NCKIPSD, NCOA6, NCSTN, NECAB1, NEK1, NEK6, NEURL1B, NFATC3, NFE2L3, NFKBIA, NFX1, NHP2, NHSL1, NIPAL1, NKAIN1, NMBR, NOBOX, NOL7, NOSTRIN, NOTCH2, NPC2, NPL, NPPA,
NPSR1, NPTX2, NPVF, NR1D2, NR3C1, NR3C2, NRBF2, NRG4, NRP1, NRSN2, NRXN2, NSUN5, NT5DC3, NT5E, NTS, NUDT12, NUP133, NUP50, NUP54, NUPR1, NUS1, NXNL2, NXPH4, OAZ3, OCLN,
OGDH, OLIG2, OPN5, OR10V1, OR13F1, OR1L3, OR1L4, OR2A4, OR4D6, OR4D9, OR4K2, OR51F1, OR5A1, OR5B2, OR6K6, OR6Q1, OR8D2, OR8S1, OR9K2, ORM1, ORMDL1, OSBP, OSBPL10, OSBPL8, OSGIN2,
OSR1, OSTC, OSTM1, OTOA, OTUD3, OXCT1, P2RX7, PABPC4, PADI4, PADI6, PAICS, PALM, PAM, PAPSS2, PARM1, PARP1, PARP15, PARP8, PARS2, PATE1, PAX3, PAX8, PAX9, PCDHGC5, PCLO,
PCM1, PCOLCE2, PCTP, PDCD6IP, PDCL3, PDE12, PDE1C, PDE4C, PDE6A, PDGFD, PDGFRA, PDHB, PDIA6, PDLIM1, PDP1, PDS5A, PDZD8, PDZRN3, PEBP1, PERP, PEX7, PFKP, PGBD5, PGGT1B, PGM2,
PHF11, PHF2, PHF20L1, PHLDB3, PIGL, PIGN, PIK3C2A, PIK3R1, PIKFYVE, PIM1, PIP4K2B, PIP5K1B, PITPNA, PITPNM2, PITX3, PIWIL2, PJA2, PKD1L2, PKDCC, PKHD1L1, PLA2G2F, PLA2G4C, PLAC1, PLB1, PLBD1,
PLCB1, PLD1, PLEK2, PLEKHA1, PLEKHA2, PLEKHA6, PLEKHG1, PLEKHG4, PLEKHM2, PLIN2, PLSCR1, PLXNC1, PMCH, PMEPA1, PMP2, PMP22, PMPCA, POC1A, POLA2, POLB, POLR1A, POLR1D, POLR3E, POM121L12, POU1F1,
POU2F1, POU3F1, POU3F3, POU4F2, POU6F1, PPARG, PPAT, PPEF2, PPFIBP1, PPIAL4D, PPIE, PPIL4, PPIP5K2, PPM1B, PPM1D, PPM1H, PPM1K, PPP1R2, PPP1R3B, PPP1R9B, PPP2R2A, PPP3CA, PPP3CC, PPP6C, PRDM2,
PRDX6, PRELID2, PREX2, PRKAB2, PRKACB, PRKAG3, PRL, PRLR, PROK2, PRR18, PRR5L, PRRG4, PRRX1, PRSS3, PRSS35, PRSS55, PRTFDC1, PSEN2, PSG7, PSMA6, PSMC1, PSMC3IP, PSMC5, PTGIS, PTGS1,
PTH2R, PTP4A1, PTPN12, PTPRA, PTPRK, PTPRR, PTTG2, PVR, PWWP2A, PXDN, PYDC2, R3HDM2, RAB11FIP3, RAB1A, RAB24, RAB31, RAB6C, RABGAP1, RAC2, RAD18, RAD23B, RAD54B, RAET1E, RAI14, RALB,
RALGPS1, RANBP10, RAP1GAP2, RAPGEF2, RAPGEF5, RAPH1, RASA1, RASD2, RASGRF2, RASGRP1, RASSF10, RASSF8, RAVER2, RB1, RBCK1, RBM19, RBM44, RBMXL1, RBP1, RBPJ, RCAN2, RCC1, RCC2, RCHY1, RDH10,
REM2, RETSAT, RFPL2, RFT1, RGMB, RGPD8, RGS16, RGS17, RGS20, RGS3, RGS8, RHAG, RHBDF2, RHBDL2, RHBG, RHOBTB3, RHOC, RHOH, RIOK1, RIOK2, RNASEL, RND3, RNF138, RNF141, RNF144B,
RNF175, RNF19A, RNF213, RNF215, RNF217, RNF24, RNF8, ROCK2, RORA, RORB, RPL22L1, RPL38, RPL39L, RPN1, RPRM, RPUSD3, RRP1B, RRP8, RSAD2, RTN4, RTN4IP1, RUMY4, RXRG, RYBP, S100Z,
SAA1, SACK1B, SACK1G, SACK1H, SAE1, SALL1, SAMHD1, SAMSN1, SASS6, SATB2, SAV1, SAXO6, SBF2, SBNO1, SBNO2, SCARB2, SCEL, SCFD2, SCIN, SCN9A, SCNN1B, SCOC, SCUBE3, SDCBP2, SDS,
SEC24A, SEL1L, SEL1L3, SEMA6A, SEMG1, SEPSECS, SERBP1, SERINC5, SERPINA1, SERPINA4, SERPINA5, SERPINA6, SERPINB10, SERPINB8, SERPINB9, SETMAR, SETX, SGCG, SGCZ, SGK1, SGK3, SGPP1, SGSM1, SH3BGRL2, SH3RF1,
SH3RF2, SHB, SHC2, SHISA4, SHROOM1, SHROOM3, SHROOM4, SIAH2, SIDT1, SIGLEC14, SIGLEC6, SIK2, SIX1, SKA1, SKIL, SLAIN2, SLAMF1, SLC12A2, SLC12A4, SLC17A3, SLC1A1, SLC1A6, SLC20A2, SLC22A1, SLC22A10,
SLC22A12, SLC22A15, SLC22A5, SLC25A12, SLC25A28, SLC26A3, SLC26A4, SLC28A3, SLC2A11, SLC2A12, SLC30A6, SLC34A2, SLC35B3, SLC35E1, SLC35F5, SLC38A1, SLC38A12, SLC39A11, SLC41A3, SLC44A2, SLC45A1, SLC6A17, SLC6A19, SLC6A20, SLC6A9,
SLC7A13, SLC9A8, SMARCAD1, SMARCE1, SMC3, SMCHD1, SMOC2, SMPD2, SMPDL3A, SMU1, SNAI1, SNAPC1, SND1, SNED1, SNN, SNRPD2, SNTB1, SNX11, SNX16, SORBS1, SOX12, SOX4, SP100, SPATA16, SPATA4,
SPDEF, SPDYC, SPEN, SPINK4, SPON1, SPP2, SPRY4, SREBF1, SRGAP1, SRGN, SRP14, SRPRB, SRPX, SRR, SS18, SSBP3, SSR3, SSTR1, SSX2IP, ST3GAL5, ST6GALNAC2, ST6GALNAC5, ST8SIA1, ST8SIA6, STAMBPL1,
STARD9, STAT1, STAT4, STH, STK24, STK38L, STK39, STOML3, STON1-GTF2A1L, STRADB, STRAP, STXBP1, STXBP5, SUCLG1, SULT1C2, SULT1C4, SUMO4, SWAP70, SYK, SYNC, SYNE1, SYNE2, SYNGR4, SYNJ2, SYNPR,
SYNRG, SYT13, SYT14, SYT17, SYTL3, SYTL4, TAAR6, TADA1, TAF2, TANC1, TAS2R1, TAS2R16, TAS2R3, TAS2R5, TAT, TBC1D3F, TBC1D5, TBK1, TBPL1, TC2N, TCEA3, TCEAL3, TCERG1, TCF7, TCF7L2,
TCP10L, TCP11L2, TEAD1, TEC, TEK, TEKT3, TERT, TES, TESK2, TEX10, TEX14, TFCP2, TFCP2L1, TFEC, TGFBR2, TGIF1, TGOLN2, TH, THAP2, THOC5, THRB, THUMPD3, TIE1, TIGD1, TIMP4,
TLR8, TM4SF19, TM6SF1, TM9SF3, TMC2, TMCC1, TMCC2, TMEFF2, TMEM100, TMEM120A, TMEM123, TMEM132C, TMEM138, TMEM161B, TMEM165, TMEM170B, TMEM174, TMEM200A, TMEM202, TMEM214, TMEM216, TMEM26, TMEM41A, TMEM51, TMEM65,
TMEM72, TMPRSS11B, TMPRSS13, TMTC1, TNFAIP3, TNFRSF10B, TNFRSF11B, TNFRSF13B, TNFRSF4, TNFRSF6B, TNFRSF9, TNMD, TOB2, TOM1L1, TOX2, TP53BP2, TP53I11, TP63, TPM4, TRAF7, TRAK1, TRIB1, TRIM2, TRIM26, TRIM33,
TRIM36, TRIM4, TRIM61, TRIM71, TRIM9, TRIP12, TRMT6, TROAP, TRPC6, TRPC7, TRPM3, TRPM8, TRPV2, TSC1, TSHZ2, TSLP, TSPAN11, TSPAN13, TSPAN33, TTC1, TTC14, TTC17, TTC27, TTC33, TTC39A,
TTC9, TTLL7, TUBE1, TUBG1, TUBGCP3, UAP1, UBAP2, UBASH3A, UBC, UBE2E1, UBR2, UBTD2, UCP3, UGT1A1, UGT2B10, UGT2B7, UHMK1, ULK3, UNC13B, UPP1, UPP2, USH2A, USP2, USP20, USP26,
USP36, USP54, USP6NL, UVRAG, VAC14, VASH1, VDAC1, VDAC2, VGLL4, VILL, VIT, VPS13C, VPS54, VRK1, VSIG4, VSTM2A, VSX2, VWA3B, VWF, WASL, WDR1, WDR19, WDR25, WDR36, WDR7,
WNT16, WNT2, WRNIP1, WTAP, WWC1, WWP1, XK, XKR3, XPNPEP1, XRN1, YARS2, YEATS2, YPEL5, YTHDF3, YWHAB, YWHAG, YY2, ZAN, ZAR1L, ZBED5, ZBTB10, ZBTB16, ZBTB41, ZBTB7A, ZC3H12A,
ZCCHC17, ZDHHC18, ZDHHC19, ZDHHC23, ZDHHC24, ZFAND6, ZFP41, ZFP42, ZGLP1, ZMAT3, ZNF136, ZNF143, ZNF175, ZNF211, ZNF217, ZNF232, ZNF277, ZNF281, ZNF337, ZNF385A, ZNF420, ZNF438, ZNF462, ZNF487, ZNF573,
ZNF577, ZNF578, ZNF579, ZNF607, ZNF608, ZNF610, ZNF618, ZNF675, ZNF677, ZNF684, ZNF697, ZNF703, ZNF706, ZNF711, ZNF716, ZNF765, ZNF91, ZP2, ZXDC
